Curated Gene Ontology annotations of one organism
Evidence codes: EXP inferred from experiment; IDA direct assay; ISS sequence or structural similarity

DNA-directed RNA polymerase activity (molecular function, GO:0003899)
- 1 (DNA-directed RNA polymerase): enables, IDA PMID:3011596

S-adenosyl-L-methionine lyase activity (molecular function, GO:0047625)
- P07693 (S-Adenosylmethionine lyase): enables, EXP PMID:34340545; enables, EXP PMID:33567250

DNA-templated viral transcription (biological process, GO:0039695)
- 1: involved in, IDA PMID:1718821

host cell plasma membrane (cellular component, GO:0020002)
- 18.5 (Spanin, inner membrane subunit): located in, ISS
- 18.7 (Spanin, outer lipoprotein subunit): located in, ISS

Organism: Enterobacteria phage T3
